# protein-cysteine S-palmitoyltransferase activity

Organism: Homo sapiens
Source: miEAA, miRPathDB GO Molecular function mature

microRNAs (1):
hsa-miR-642b-5p
